increased adipocyte glucose uptake
Mus musculus, Mouse Genome Informatics, Mammalian Phenotype annotations of single-gene genotypes

increased ability of adipocytes to take in glucose

Identifier: MP:0030016
Synonyms: enhanced adipocyte glucose uptake; enhanced fat cell glucose uptake; improved adipocyte glucose uptake; improved fat cell glucose uptake; increased fat cell glucose uptake
Parent terms: is a increased cellular glucose import; is a abnormal adipocyte glucose uptake

Genes whose perturbation gives this phenotype (23):
- Abhd6 (abhydrolase domain containing 6): Abhd6<tm1a(EUCOMM)Hmgu>/Abhd6<tm1a(EUCOMM)Hmgu> PMID:26997277
- Acot11 (acyl-CoA thioesterase 11): Acot11<tm1Deco>/Acot11<tm1Deco> PMID:22427358
- Ank2 (ankyrin 2, brain): Ank2<tm2.1Bnt>/Ank2<tm2.1Bnt> PMID:26168218; Ank2<tm3.1Bnt>/Ank2<tm3.1Bnt> PMID:26168218
- Bbs12 (Bardet-Biedl syndrome 12): Bbs12<tm1.1Vmar>/Bbs12<tm1.1Vmar> PMID:22958920
- Crtc2 (CREB regulated transcription coactivator 2): Crtc2<tm1a(EUCOMM)Wtsi>/Crtc2<tm1a(EUCOMM)Wtsi> PMID:24898145
- E2f1 (E2F transcription factor 1): E2f1<tm1Njd>/E2f1<tm1Njd> PMID:15124020
- Ehd2 (EH-domain containing 2): Ehd2<tm1.1Cbm>/Ehd2<tm1.1Cbm>
- Fabp5 (fatty acid binding protein 5, epidermal): Fabp5<tm1Hota>/Fabp5<tm1Hota> PMID:12540600
- Foxa3 (forkhead box A3): Foxa3<tm1Khk>/Foxa3<tm1Khk> PMID:25225406
- Gatm (glycine amidinotransferase (L-arginine:glycine amidinotransferase)): Gatm<tm1.1Isb>/Gatm<tm1.1Isb> PMID:23026748
- Ins2 (insulin II): Ins2<Akita>/? PMID:17911348
- Itprid2 (ITPR interacting domain containing 2): Itprid2<tm1Sawa>/Itprid2<tm1Sawa> PMID:19156225
- Jmjd8 (jumonji domain containing 8): Jmjd8<em1Kaso>/Jmjd8<em1Kaso> PMID:34957483
- Mark2 (MAP/microtubule affinity regulating kinase 2): Mark2<tm1Hpw>/Mark2<tm1Hpw> PMID:17372192
- Npy1r (neuropeptide Y receptor Y1): Npy1r<tm1Tped>/Npy1r<tm1Tped> PMID:11287097
- Nr1d1 (nuclear receptor subfamily 1, group D, member 1): Nr1d1<tm1Ven>/Nr1d1<tm1Ven> PMID:24162845
- Pik3r1 (phosphoinositide-3-kinase regulatory subunit 1): Pik3r1<tm1Tka>/Pik3r1<tm1Tka> PMID:9988280
- Pparg (peroxisome proliferator activated receptor gamma): Pparg<tm1.1Auw>/Pparg<tm1.1Auw> PMID:19117549
- Prkca (protein kinase C, alpha): Prkca<tm1Far>/Prkca<tm1Far> PMID:11923480
- Ptpn11 (protein tyrosine phosphatase, non-receptor type 11): Ptpn11<tm1.1Ics>/Ptpn11<+> PMID:25288766
- Tbc1d4 (TBC1 domain family, member 4): Tbc1d4<tm1.1Arte>/Tbc1d4<tm1.1Arte> PMID:21195350; Tbc1d4<tm1Lex>/Tbc1d4<tm1Lex> PMID:23011063; Tbc1d4<tm1.2Arte>/Tbc1d4<tm1.2Arte> PMID:23078342
- Tlr2 (toll-like receptor 2): Tlr2<tm1Kir>/Tlr2<tm1Kir> PMID:20407745
- Trip10 (thyroid hormone receptor interactor 10): Trip10<tm1Sejc>/Trip10<tm1Sejc> PMID:19920150
